Organism: Mus musculus
Source: miEAA, miRWalk GO mature

microRNAs (2):
mmu-miR-124-3p, mmu-miR-27a-3p

microRNA set: GO0010891 negative regulation of sequestering of triglyceride
